Organism: Bos taurus
Source: Gene Ontology annotations
Aspect: biological process
Evidence codes: ISA sequence alignment; ISS sequence or structural similarity

Genes annotated directly (3):
- FKBP1A (FKBP prolyl isomerase 1A): involved in, ISA PMID:11341768
- RAPGEF2 (Rap guanine nucleotide exchange factor 2): involved in, ISS
- TRIM21 (tripartite motif containing 21): involved in, ISS

GO term: positive regulation of protein binding
Any process that activates or increases the frequency, rate or extent of protein binding.
Identifier: GO:0032092
Synonyms: up regulation of protein binding; up-regulation of protein binding; upregulation of protein binding
Parent terms: is a regulation of protein binding; is a positive regulation of binding
